microRNA set: protein deacetylase activity
Species: Homo sapiens
Database: miEAA, miRPathDB GO Molecular function mature

microRNAs (13):
hsa-miR-145-5p hsa-miR-126-3p hsa-miR-449a hsa-miR-155-3p hsa-miR-30c-5p hsa-miR-34a-5p hsa-miR-149-5p hsa-miR-374b-3p hsa-miR-491-5p hsa-miR-22-3p hsa-miR-675-5p hsa-miR-140-5p hsa-miR-125a-5p
